Compound: niflumic acid
Species: Homo sapiens
Database: DSigDB
Evidence: text mining of abstracts

Genes named with it (5):
- ANO1 (anoctamin 1): PMID 21976594, 22014103, 22014103, 22473777, 21521635, 23426967
- CLCA2 (chloride channel accessory 2): PMID 24522228, 24030317, 23548383, 23548383, 21806982, 20599931
- ABCC10 (ATP binding cassette subfamily C member 10): PMID 20478977, 22227202, 20442264, 22178883, 19965983, 20827720
- ATP8A2 (ATPase phospholipid transporting 8A2): PMID 22227202, 20813428, 19965983, 22320222, 23364268, 22170096
- GYPE (glycophorin E (MNS blood group)): PMID 22492655, 22492655, 23571427, 23571427, 21245288, 21245288
